# miR-129-5p (seed UUUUUGC)

Organism: Homo sapiens
Source: TargetScanHuman 8.0
Method: default predictions from seed matches in 3' UTRs; a lower score predicts stronger repression

Members: hsa-miR-129-5p CUUUUUGCGGUCUGGGCUUGC

Cumulative weighted context++ score -0.4 or lower (6):
- ARRDC3 (arrestin domain containing 3)
- CACNG2 (calcium voltage-gated channel auxiliary subunit gamma 2)
- CAMK2N1 (calcium/calmodulin dependent protein kinase II inhibitor 1)
- IGIP (IgA inducing protein)
- LRRC4C (leucine rich repeat containing 4C)
- YIPF5 (Yip1 domain family member 5)

Score from -0.4 to -0.2 (54):
- AC012215.1
- AC068987.1
- AC073610.5
- ANKS1B (ankyrin repeat and sterile alpha motif domain containing 1B)
- BEND6 (BEN domain containing 6)
- CALM1 (calmodulin 1)
- CDC42EP3 (CDC42 effector protein 3)
- CDKN1C (cyclin dependent kinase inhibitor 1C)
- CHD7 (chromodomain helicase DNA binding protein 7)
- CIB2 (calcium and integrin binding family member 2)
- CLDN22 (claudin 22)
- DUSP10 (dual specificity phosphatase 10)
- ELF2 (E74 like ETS transcription factor 2)
- ETS1 (ETS proto-oncogene 1, transcription factor)
- EXOSC3 (exosome component 3)
- G3BP1 (G3BP stress granule assembly factor 1)
- GLCCI1 (glucocorticoid induced 1)
- GNAQ (G protein subunit alpha q)
- GPR37 (G protein-coupled receptor 37)
- HMGB1 (high mobility group box 1)
- HOXC10 (homeobox C10)
- KANK4 (KN motif and ankyrin repeat domains 4)
- KCNK1 (potassium two pore domain channel subfamily K member 1)
- KCTD1 (potassium channel tetramerization domain containing 1)
- LHX2 (LIM homeobox 2)
- LIMS1 (LIM zinc finger domain containing 1)
- MATR3 (matrin 3)
- NPEPPS (aminopeptidase puromycin sensitive)
- NR4A2 (nuclear receptor subfamily 4 group A member 2)
- NRXN1 (neurexin 1)
- NXT2 (nuclear transport factor 2 like export factor 2)
- PBX3 (PBX homeobox 3)
- PLEKHH3 (pleckstrin homology, MyTH4 and FERM domain containing H3)
- PLPP6 (phospholipid phosphatase 6)
- PMEPA1 (prostate transmembrane protein, androgen induced 1)
- POC1B-GALNT4 (POC1B-GALNT4 readthrough)
- PRRG2 (proline rich and Gla domain 2)
- PTMA (prothymosin alpha)
- ROCK1 (Rho associated coiled-coil containing protein kinase 1)
- RPL14 (ribosomal protein L14)
- RSF1 (remodeling and spacing factor 1)
- SESN3 (sestrin 3)
- SKP1 (S-phase kinase associated protein 1)
- SYNC (syncoilin, intermediate filament protein)
- TAOK3 (TAO kinase 3)
- TASL (TLR adaptor interacting with endolysosomal SLC15A4)
- TET1 (tet methylcytosine dioxygenase 1)
- TIMM8B (translocase of inner mitochondrial membrane 8 homolog B)
- TRIP11 (thyroid hormone receptor interactor 11)
- UNCX (UNC homeobox)
- VAMP1 (vesicle associated membrane protein 1)
- ZBTB20 (zinc finger and BTB domain containing 20)
- ZFP36L1 (ZFP36 like 1 zinc finger CCCH-type)
- ZNF706 (zinc finger protein 706)

Score weaker than -0.2, or not scored (675):
ABHD3, AC022498.1, ACP1, ACSBG1, ACTN1, ACTN4, ACTRT3, ADAM10, ADCY5, ADGRB3, ADGRL3, ADHFE1, ADO, AFF3, AGO3, AHDC1, AKAP10, AKAP19, ALPL, AMD1, AMMECR1, AMMECR1L, AMOTL2, ANAPC16, ANGEL2,
ANK3, ANP32B, AP5M1, APC, APPBP2, APTX, ARHGAP26, ARHGEF10L, ARIH2, ARL5A, ARNT, ASS1, ATG14, ATG7, ATP10A, ATP2A3, ATP2B4, ATP8B2, ATRN, AUTS2, B3GALT1, BACH2, BAG2, BANP, BAZ2A,
BCL11B, BCLAF3, BEAN1, BIN3, BKGD, BMP2, BMPR2, BNC2, BPTF, BRD4, BRF2, BRWD1, BTBD9, CAB39, CACNA1A, CACNA1B, CACNA1C, CACNA2D1, CACNA2D2, CACNB4, CADM1, CALCR, CAMK2D, CAMK4, CAPZB,
CAST, CASZ1, CBLB, CBX2, CBX4, CBX6, CBX7, CCDC140, CCDC144A, CCDC39, CCDC88A, CCDC93, CD47, CDH2, CDH4, CDK6, CDYL2, CELF1, CELF2, CELSR1, CENPP, CEP57L1, CFAP20, CHDH, CHIC2,
CHRM3, CKAP4, CLOCK, CLTC, CMIP, CNBP, CNIH1, CNIH4, CNTNAP5, COL1A1, COX15, CPEB3, CREBZF, CSMD1, CSMD2, CSTF2T, CTBP2, CTC-432M15.3, CTDSPL2, CTNNA2, CXXC4, CYP20A1, DAB2IP, DCX, DDX3X,
DERL2, DGKH, DHX30, DLC1, DLGAP2, DLK1, DLX2, DMD, DMRTA2, DNAJB5, DNAJC11, DNAJC13, DNMT3A, DOCK3, DORIP1, DPP9, DSC3, DSE, DTWD2, E2F7, EBF1, EDNRA, EFNB2, EI24, EIF3A,
EIF4E, EIF4G3, ELAVL3, ELAVL4, ELK4, EP300, EPHA8, EPHB1, ERBB4, ERC1, ESR2, ESRP2, ESRRG, ETV1, ETV5, ETV6, EXT1, FAM114A2, FAM135B, FAM168A, FAXC, FBXW7, FCHO2, FGF2, FGFBP3,
FHIP2A, FIGN, FKBP5, FMR1, FNDC3B, FNDC5, FOCAD, FOXP2, FOXP4, FRMD3, FRMD4B, FRMPD4, FRS2, FRYL, FSTL4, FUBP1, FUT8, GABBR2, GABPB2, GABRB1, GALNT1, GAN, GATAD2A, GBX2, GDE1,
GDF11, GDNF, GFRA2, GGNBP2, GHR, GLG1, GLIS3, GLUL, GLYR1, GNA12, GPBP1, GPC6, GPR135, GPR160, GPR37L1, GPRASP3, GPRIN3, GRHL3, GRIN2B, GRK5, GRM4, GRM5, GRM7, GSE1, GSK3B,
GTF2A1, HACD2, HDGF, HDGFL3, HERPUD2, HIC2, HIPK1, HIPK2, HIVEP3, HNF4A, HNRNPA1, HNRNPA3, HNRNPK, HNRNPR, HOMER1, HOOK3, HOXC13, HS3ST3B1, HS6ST1, IAH1, IFFO2, IFT20, IGF2BP1, IGFBP4, IGSF3,
IKZF3, IL6ST, INHBB, INHBC, INSYN2B, IPO7, IRAK1BP1, IRF2BPL, ISL1, ITSN1, JAKMIP3, JDP2, JPH3, JPH4, KAT6B, KCMF1, KCNJ12, KCNJ6, KCNK12, KCTD20, KDM2A, KDM2B, KDM5A, KDSR, KIAA0087,
KIAA0586, KIAA1958, KIF26A, KLF13, KLF7, KLHL15, KLHL28, KLHL32, KMT2C, KPNA6, LARP1, LENG1, LIN54, LINC03040, LPGAT1, LPP, LRIG3, LRP12, LRRC40, LSM12, LSM14B, MAFF, MAFG, MAN1A1, MAP3K7,
MAP6D1, MAPK1, MAPRE1, MARCHF3, MBNL1, MCUR1, MDGA2, MED12L, MED13L, MED14, MED26, MEF2A, MEIS1, METAP1, MEX3A, MFAP3L, MINAR1, MINDY2, MLLT3, MSH6, MTF1, MTURN, MXI1, MYCBP2, MYLK,
MYPN, MYRIP, MYT1L, NAA15, NAA35, NABP1, NACC2, NALF1, NALF2, NCOA1, NDE1, NDRG3, NDUFB9, NECTIN3, NELFA, NEURL1B, NEUROD2, NFIA, NFIB, NFIC, NFIX, NIBAN1, NIPBL, NKAP, NKX3-1,
NOL4, NPTX1, NR2C2, NR3C2, NRG2, NRN1, NRXN2, NRXN3, NSFL1C, NUDT10, NUDT17, NUFIP2, NUP35, NUP50, NUS1, OCIAD2, OLIG2, OMD, OPCML, OTUD7A, OTUD7B, OTULINL, OTX1, OXR1, P4HA2,
PABPC1, PAK3, PAK5, PAN3, PAPOLG, PAX2, PAX5, PAX6, PBX1, PCBP2, PCDH17, PCDH8, PCNP, PCYOX1, PDE4A, PDE9A, PDHB, PDP2, PDPK1, PDS5A, PF4, PGR, PHAX, PHF12, PHF21A,
PHF8, PHIP, PHKG2, PIAS4, PIEZO2, PITPNA, PKHD1, PKNOX1, PLCG1, PLCXD3, PLEKHA2, PLEKHA7, PLEKHA8, PLEKHO1, PLXNA4, POLR3E, PP13439, PPIC, PPIL2, PPIL6, PPL, PPP1R12A, PPP2CA, PPP2R2D, PRPF40A,
PSD3, PSMA4, PTAR1, PTBP3, PTER, PTP4A1, PTPN1, PTPN4, PTPRF, PTPRZ1, PURA, QTMAN, RAB10, RAB21, RAB3B, RAB3IP, RAB4A, RAD54B, RAPGEF4, RASA1, RBFOX1, RBFOX2, RBFOX3, RBMS1, RBMS2,
RBMS3, RCOR1, RETREG1, RGS19, RHOBTB2, RIMS2, RLIG1, RNF11, RNF115, RNF24, RNF38, RORA, RP11-1055B8.7, RPGRIP1L, RPH3A, RPIA, RPS6, RPS6KA5, RPS6KB1, RRAGC, RRAGD, RSBN1, RSRC2, RUNX1, RUNX1T1,
RYR2, SACK1F, SALL4, SAMD4B, SATB1, SBK1, SCML4, SCN8A, SEC14L1, SEC61A1, SEPHS1, SESTD1, SETBP1, SETD9, SF3B3, SFMBT1, SGMS1, SH3KBP1, SHC3, SHISA9, SIAH1, SIK2, SIM2, SLBP, SLC16A3,
SLC17A6, SLC25A25, SLC2A4RG, SLC7A1, SLC8A1, SLIT3, SLITRK2, SMARCC1, SMC1A, SMCHD1, SNTB2, SNX11, SNX9, SOCS2, SOX11, SOX12, SOX2, SOX4, SOX6, SP3, SP4, SP8, SPATS2, SPPL2A, SPRYD4,
SPTSSA, SRP19, SSTR2, STAT1, STEAP2, STIM2, STK40, STN1, STON2, STOX2, STRIP1, STX16, STYX, SULF2, SUMO2, SUN2, SURF2, SYNCRIP, SYT1, SYT7, SYTL3, TACC1, TAF11, TAF1D, TASOR,
TASOR2, TBC1D15, TBL1X, TBX20, TCF4, TCF7L1, TENM4, TENT4B, TERF2, TET2, TGIF2, THRA, THRB, THSD4, TIAL1, TIMM22, TIPARP, TMBIM6, TMEM121B, TMEM132E-DT, TMEM250, TMEM65, TMEM67, TMEM97, TMTC4,
TMX3, TNMD, TNPO1, TNRC6A, TNRC6B, TNRC6C, TOB2, TOE1, TOGARAM2, TOMM40, TOX, TP53BP2, TRAF3IP2, TRIM9, TRIO, TRMT9B, TSHZ1, TSPYL4, TTC28, TULP4, TWNK, TXNDC15, TXNDC5, TXNL1, U2SURP,
UBA6, UBASH3B, UBE2O, UBE2R2, UBE2V2, UNC13A, UNC5B, UNC5D, UNC80, UNK, USF2, USP13, USP15, USP46, USP47, USP6, USP9X, VCP, VGLL3, VIL1, VLDLR, VPS13B, VPS36, VTI1B, WDFY3,
WNT5A, WWC1, XKR4, XKR6, XPO7, XPR1, YAF2, YBX1, YTHDC1, YWHAB, YWHAQ, ZBTB10, ZBTB18, ZBTB33, ZBTB34, ZBTB46, ZBTB5, ZBTB7A, ZDHHC20, ZDHHC23, ZEB2, ZFHX2, ZFHX3, ZFHX4, ZFP1,
ZFP36L2, ZFP91, ZFX, ZFY, ZMAT2, ZMAT3, ZMAT4, ZNF106, ZNF280C, ZNF281, ZNF292, ZNF385A, ZNF395, ZNF410, ZNF462, ZNF516, ZNF608, ZNF609, ZNF618, ZNF646, ZNF703, ZNF704, ZNF804B, ZNRF1, ZSWIM6
